nephric duct morphogenesis (GO:0072178)
Danio rerio, FishEnrichr library GO Biological Process 2018

Set type: genes annotated to a Gene Ontology biological process

Genes (10):
aldh1a2, glis2b, ift56, inpp5b, irx3b, lhx1a, slc12a3, stx16, tbx16, trim32
